Neurilemmoma
Homo sapiens, Enrichr library Jensen DISEASES

Set type: genes associated with a disease
Resource: http://diseases.jensenlab.org/

Genes (16):
- B3GAT1 (beta-1,3-glucuronyltransferase 1)
- CD34 (CD34 molecule)
- COQ6 (coenzyme Q6, monooxygenase)
- CRLF1 (cytokine receptor like factor 1)
- GFAP (glial fibrillary acidic protein)
- KANTR (KANTR integral membrane protein)
- KIT (KIT proto-oncogene, receptor tyrosine kinase)
- LZTR1 (leucine zipper like post translational regulator 1)
- MLANA (melan-A)
- NF1 (neurofibromin 1)
- NF2 (NF2, moesin-ezrin-radixin like (MERLIN) tumor suppressor)
- PRKAR1A (protein kinase cAMP-dependent type I regulatory subunit alpha)
- SMARCB1 (SWI/SNF related BAF chromatin remodeling complex subunit B1)
- SMUG1 (single-strand-selective monofunctional uracil-DNA glycosylase 1)
- SOX10 (SRY-box transcription factor 10)
- TP53 (tumor protein p53)
